Organism: Homo sapiens
Source: Harmonizome dataset DisGeNET Gene-Phenotype Associations
Set type: phenotype
Association: gene-phenotype associations curated from genetic association studies
Measurement: genetic association by data aggregation from genome-wide association and other genetic association studies

Genes (393):
MYLK, DPP4, TRAF6, C5AR1, SLC39A14, ITGA2B, CNR2, LEP, HSF1, AHSA1, CCL5, ITGB3, NUP62, IGFBP3, HSPD1, ZGPAT, IFNB1, LOC105371045, LAMP2, PIK3CA, MELTF, CHRM1, ADAMTS13, PARP1, ALOX5,
PDK4, GREM1, TEK, FBXO32, ACTC1, NEU1, ESR2, HK1, RTRAF, APOA1, NOS3, KEAP1, PIK3CD, THPO, MMP14, GTF2H1, ADM, IL22, TSG101, TNF, NLRP3, S100A8, JUNB, BAX, FTH1,
CTBS, KLHL1, CLDN1, GSDMD, GPR84, SLPI, TNFRSF1A, GFER, TLR4, ACE, OTC, SOD2, BCL2, PLG, ALDOA, REG3G, CD14, F2R, CRP, PCK1, MMP2, MBP, IRF4, ATG4B, GSR,
RMDN2, HGF, TRPV1, TOP1, GSK3B, HDAC5, RMDN3, LYZ, ABCC2, RAPGEF3, ATXN3, HSP90B1, MOK, TLR2, LALBA, HPX, DCTN4, NPY, MYH7, ROS1, GLP1R, HMOX1, IL37, PCSK9, MTF1,
TBXA2R, F2, CALCA, IFNA1, SSTR4, FGA, ADRA2B, MARK2, MDK, CCK, ADORA2A, GRAP2, HTR7, DAPK3, PTAFR, NR1H4, CALML3, MT3, F3, GH1, PECAM1, HSPA4, CAMP, MEF2A, SYCE1L,
SLC52A2, SPRED1, LRPPRC, NR4A1, NOX4, TRPM7, EDN1, ITGB2, MAPK1, MMP9, ROBO4, NOS2, OCLN, PDE4B, APRT, MAP3K5, CREM, TRPV5, CCL2, ITGAM, PRSS8, PPARG, MME, SLC22A1, CRK,
HAS2, CXCR6, MIF, CXCL10, SCAF1, CXCL8, MMRN1, ACTB, TIE1, GOT2, AIMP2, TIMP3, FOS, PCSK2, NOD2, NOX1, PTGES, MPO, LIPG, CD274, CXCR4, F7, PCK2, IL10, SPACA3,
PTPN6, FOSB, KNG1, F8, MAPK3, NR1I2, CX3CL1, TRPV4, ANGPT2, DDT, NR3C1, MMP3, CXCL11, ADRA2A, APOB, IL32, ATP5F1A, KL, ATF3, MTOR, SPARC, CASP1, ADIPOQ, HDAC6, MMP8,
ADAMTS1, CCR5, MYT1, ADAM17, MUC2, AMPD1, F5, IFI27, CD59, HDAC9, BRS3, IFNA13, MT-CO2, SIRT2, IGFBP5, GRM1, S100A12, ABCC11, TREM1, RMDN1, RAC1, PCSK1, DECR1, GHR, TBXAS1,
PRB2, STAT3, IFNG, TM6SF2, HIF1A, GPR42, IL6, CDH5, HPSE, HSPB1, POLDIP2, PIK3CG, IL1B, DUSP3, SERPINA5, PTPN11, DNMT1, ABCC8, CXCL2, ABCB1, ACKR3, ALK, PTHLH, PTH, IGFALS,
TNFSF13B, ACOD1, AGTR2, SOX17, SIRT1, POMC, IL23A, CPS1, GPR55, DDIT4, CHRNA4, EDNRA, ELANE, TLR9, SREBF1, CASP9, P2RX1, IL38, EHMT1, CGA, SERPINE1, LPAR2, CLCN3, ASS1, SELP,
BGLAP, SERPINC1, GJA1, SIRT5, LBP, ICAM1, IL25, S1PR2, GFAP, SRPX2, PTX3, CYP2E1, MT2A, SIRT3, HP, AGER, VWF, IL1RN, PTN, ICOSLG, IL13, MAPK14, SLC38A5, SQSTM1, PROC,
SLC18A3, LCN2, ARG1, PIK3CB, IGFBP1, IRF6, YRDC, ZGLP1, EREG, TFPI, SERPINB1, RPL36A, ISYNA1, ATF2, STAT1, MYH6, COTL1, MC4R, PCYT1B, IL6ST, PTGS2, NFE2L2, PTGER4, IL4, CLDN3,
GRM2, KLF2, JUND, IRAK3, PRKAB1, SELE, GPT, SLC38A3, F12, FAT1, PFKFB3, IL6R, PANX1, EIF2B5, GLUL, CCNE1, FGF23, VIPR1, GCG, STAT5B, VCAM1, CSRP3, NR0B2, IL1A, MYDGF,
KHDRBS1, ST3GAL4, IGF1, BPI, CLDN7, HMGB1, F10, ALB, EGFR, ASL, RIPK1, FAS, WDR83, STK11, ERRFI1, ADRA1A, PRKAA2, COX8A, SLC22A2, THBD, MFAP1, CTNNB1, NTRK1, GABPA, CASP3,
MATN1, EP300, SELPLG, SOCS3, ABCB11, HSPA9, SLIT2, PRKAA1, SIGIRR, ITGB1, EIF2AK2, LGALS3, VIP, RNF19A, PLA2G7, HMGA1, JUN, SYBU

Gene list: Endotoxemia
Link: https://www.disgenet.org/browser/0/1/0/C0376618
